GOBP_NEGATIVE_REGULATION_OF_COLLATERAL_SPROUTING
Homo sapiens, MSigDB 2026.2.Hs, GO biological process

negative regulation of collateral sprouting

Exact source: GO:0048671

Members (9):
- SPP1 (secreted phosphoprotein 1)
- PTPRS (protein tyrosine phosphatase receptor type S)
- ULK1 (unc-51 like autophagy activating kinase 1)
- DCC (DCC netrin 1 receptor)
- BCL11A (BCL11 transcription factor A)
- EPHA7 (EPH receptor A7)
- RGMA (repulsive guidance molecule BMP co-receptor a)
- ULK2 (unc-51 like autophagy activating kinase 2)
- FGF13 (fibroblast growth factor 13)
